Gene set: Nonspecific elevation of levels of transaminase or lactic acid dehydrogenase [LDH]
Species: Homo sapiens
Database: Enrichr library PheWeb 2019
Set type: genes mapped to variants associated with a trait
Resource: http://pheweb.sph.umich.edu/

Genes (16):
- AFF2 (ALF transcription elongation factor 2)
- CBLB (Cbl proto-oncogene B)
- CD5L (CD5 molecule like)
- CDR1 (cerebellar degeneration related 1)
- CHMP2B (charged multivesicular body protein 2B)
- CRB2 (crumbs cell polarity complex component 2)
- CSMD1 (CUB and Sushi multiple domains 1)
- FAT3 (FAT atypical cadherin 3)
- FRG1 (FSHD region gene 1)
- KDM4C (lysine demethylase 4C)
- NR3C2 (nuclear receptor subfamily 3 group C member 2)
- PRLR (prolactin receptor)
- RP11-41O4.1
- TSLIG3A (tRNA splicing ligase complex subunit 3A)
- TSPAN17 (tetraspanin 17)
- WDR86 (WD repeat domain 86)
